congenital sensorineural hearing impairment
Homo sapiens, Harmonizome dataset HPO Gene-Disease Associations

A type of hearing impairment caused by an abnormal functionality of the cochlear nerve with congenital onset. (Human Phenotype Ontology, HP_0008527)

Link: http://compbio.charite.de/hpoweb/showterm?id=HP:0008527
Set type: phenotype
Association: gene-phenotype associations by mapping disease genes to disease phenotypes
Measurement: association by data aggregation

Genes (10):
ADGRV1, KCNQ1, MITF, PAX3, PCDH15, PDZD7, SLC26A4, SNAI2, USH1C, USH2A
